Charcot-Marie-tooth disease axonal type 2HH
Homo sapiens, Rat Genome Database disease ontology annotations

A Charcot-Marie-Tooth disease type 2 characterized by onset of vocal cord weakness resulting in stridor in infancy or early childhood that has material basis in heterozygous mutation in the JAG1 gene on chromosome 20p12.

Identifier: DOID:0070837
Synonyms: Charcot-Marie-Tooth neuropathy type 2HH; CMT2HH
Parent terms: is a Charcot-Marie-Tooth disease type 2; is a autosomal dominant disease
Evidence codes: IAGP association of genotype and phenotype

Genes annotated directly (1):
- JAG1 (jagged canonical Notch ligand 1): IAGP from ClinVar; IAGP from OMIM; IAGP from ClinVar PMID:10220506; 5 more
